Organism: Rattus norvegicus
Source: Gene Ontology annotations
Aspect: molecular function
Evidence codes: IBA biological aspect of ancestor; IDA direct assay; IEA electronic annotation; ISO sequence orthology; TAS traceable author statement

Genes annotated directly (5):
- Cblif (cobalamin binding intrinsic factor): enables, TAS PMID:3422425
- Ggcx (gamma-glutamyl carboxylase): enables, IDA PMID:12754193; IBA
- Pank3 (pantothenate kinase 3): enables, IEA; ISO
- Pygl (glycogen phosphorylase L): enables, ISO
- Ttpa (alpha tocopherol transfer protein): enables, IDA PMID:8349655

Further genes annotated to more specific terms (126):
Aadat, Abat, Abca4, Acaca, Acacb, Accs, Accsl, Adh4, Adh7, Afm, Agxt, Agxt2, Akr1b10, Akr1b15, Alas1, Alas2, Alb, Aldh1a2, Apbb1ip, Cbs, Cd320, Cisd1, Comp, Csad, Cth,
Cyp2r1, Cyp2w1, Ddc, Dhfr, Dhtkd1, Dmgdh, Egln1, Egln2, Egln3, ENSRNOG00000064101, Etnppl, Fasn, Folr1, Folr2, Ftcd, Gad1, Gad2, Gadl1, Gc, Gcat, Gldc, Gnmt, Got1, Got1l1, Got2,
Gpt, Gpt2, Hacl1, Hacl2, Hdc, Hlcs, Kyat1, Kyat3, Kynu, Lrat, Mmab, Mmut, Mocos, Mtarc1, Mtarc2, Mthfs, Mtr, Nfs1, Npc1l1, Oat, Ogdh, Ogdhl, Ogfod1, Ogfod2, Ogfod3,
Opn3, Opn4, Opn5, P3h1, P3h2, P3h3, P4ha1, P4ha2, P4ha3, P4htm, Pc, Pdxdc1, Pdxk, Pdxkl1, Phyh, Phykpl, Plod1, Plod2, Plod3, Plpbp, Pnpo, Pygb, Pygm, Rbp1, Rbp2,
Rbp3, Rbp4, Rho, Rlbp1, Sardh, Scly, Sds, Sdsl, Sgpl1, Shmt1, Shmt2, Slc19a1, Sptlc1, Sptlc2, Sptlc3, Srr, Tat, Tcn2, Thnsl2, Tkt, Tktl1, Tktl2, Tpk1, Tyms, Uros,
Vdr

GO term: vitamin binding
Binding to a vitamin, one of a number of unrelated organic substances that occur in many foods in small amounts and that are necessary in trace amounts for the normal metabolic functioning of the body.
Identifier: GO:0019842
Parent terms: is a small molecule binding
Child terms with annotated genes: vitamin D binding (4); folic acid binding (11); vitamin E binding (3); biotin binding (4); retinal binding (11); retinol binding (8); thiamine binding (1); thiamine pyrophosphate binding (8); phosphopantetheine binding (1); L-ascorbic acid binding (17); cobalamin binding (6); vitamin B6 binding (57)
